Organism: Xenopus laevis
Source: Gene Ontology annotations
Aspect: cellular component
Evidence codes: IEA electronic annotation

Genes annotated directly (2):
- kansl1.S (KAT8 regulatory NSL complex subunit 1 S homeolog): part of, IEA
- kansl1l.L (KAT8 regulatory NSL complex subunit 1 like L homeolog): part of, IEA

Further genes annotated to more specific terms (16):
dmap1.L ep400.L epc1.S epc2.L epc2.S ing3.L ing3.S kansl3.L mbtd1.L meaf6.L meaf6.S mrgbp.L msl1.L msl1.S msl2.L msl2.S

GO term: H4 histone acetyltransferase complex
A protein complex which is capable of H4 histone acetyltransferase activity.
Identifier: GO:1902562
Parent terms: is a histone acetyltransferase complex
Child terms with annotated genes: H4/H2A histone acetyltransferase complex (11); NSL complex (1); MSL complex (4)
